Phenotype: 3-4 finger cutaneous syndactyly
Species: Homo sapiens
Database: Human Phenotype Ontology gene annotations
Description: A soft tissue continuity in the A/P axis between fingers 3 and 4.
Identifier: HP:0011939
Parent terms: is a Cutaneous finger syndactyly

Genes with this phenotype in their diseases (18):
- BBS2 (Bardet-Biedl syndrome 2): Bardet-Biedl syndrome 2 (OMIM:615981, 1/3)
- CACNA1C (calcium voltage-gated channel subunit alpha1 C): neurodevelopmental disorder with hypotonia, language delay, and skeletal defects with or without seizures (OMIM:620029, 1/1)
- CDH3 (cadherin 3): EEM syndrome (OMIM:225280, 1/5)
- CPLANE1 (ciliogenesis and planar polarity effector complex subunit 1): Joubert syndrome 17 (OMIM:614615, 1/10)
- EFNB1 (ephrin B1): craniofrontonasal syndrome (OMIM:304110, 1/5)
- GJA1 (gap junction protein alpha 1): syndactyly type 3 (OMIM:186100, 3/9); oculodentodigital dysplasia, autosomal recessive (OMIM:257850, 1/2)
- GLI3 (GLI family zinc finger 3): Pallister-Hall syndrome (ORPHA:672, frequent); polysyndactyly 4 (OMIM:174700); Greig cephalopolysyndactyly syndrome (OMIM:175700)
- H4C9 (H4 clustered histone 9): Tessadori-Van Haaften neurodevelopmental syndrome 4 (OMIM:619951, 1/3)
- HOXD13 (homeobox D13): synpolydactyly type 1 (OMIM:186000, 5/20); syndactyly type 5 (OMIM:186300, 4/13)
- KAT6A (lysine acetyltransferase 6A): autosomal dominant intellectual disability-craniofacial anomalies-cardiac defects syndrome (OMIM:616268, 1/5)
- KCTD1 (potassium channel tetramerization domain containing 1): scalp-ear-nipple syndrome (OMIM:181270)
- MAB21L2 (mab-21 like 2): colobomatous microphthalmia-rhizomelic dysplasia syndrome (OMIM:615877, 1/6)
- PORCN (porcupine O-acyltransferase): focal dermal hypoplasia (OMIM:305600, 1/1)
- SALL1 (spalt like transcription factor 1): Townes-Brocks syndrome 1 (OMIM:107480, 1/8)
- TBX5 (T-box transcription factor 5): Holt-Oram syndrome (OMIM:142900, 1/3)
- TM2D3 (TM2 domain containing 3): neurocardiorenal malformation syndrome (OMIM:621379, 1/1)
- TMEM53 (transmembrane protein 53): craniotubular dysplasia, Ikegawa type (OMIM:619727, 1/5)
- TP63 (tumor protein p63): Limb-mammary syndrome (ORPHA:69085, occasional)
